Gene list: abnormal behavioral response to anesthetic
Species: Mus musculus (genes given as human orthologs)
Database: Harmonizome dataset MPO Gene-Phenotype Associations
Description: anomaly in the behavioral changes that follow exposure to an anesthetizing agent (Mammalian Phenotype Ontology, MP_0009777)
Link: http://www.informatics.jax.org/searches/Phat.cgi?id=MP:0009777
Set type: phenotype
Association: gene-phenotype associations from phenotyping studies of knockout mice
Measurement: association by various assays depending on phenotype

Genes (9):
- BLOC1S3 (biogenesis of lysosomal organelles complex 1 subunit 3)
- GABRA2 (gamma-aminobutyric acid type A receptor subunit alpha2)
- GABRD (gamma-aminobutyric acid type A receptor subunit delta)
- NIPBL (NIPBL cohesin loading factor)
- OPRK1 (opioid receptor kappa 1)
- OPRM1 (opioid receptor mu 1)
- POR (cytochrome p450 oxidoreductase)
- SCN8A (sodium voltage-gated channel alpha subunit 8)
- UNC79 (unc-79 subunit of NALCN channel complex)
